Organism: Homo sapiens
Source: Human Phenotype Ontology gene annotations

Genes with this phenotype in their diseases (3):
- FAS (Fas cell surface death receptor): Vogt-Koyanagi-Harada disease (ORPHA:3437, occasional)
- HLA-DRB1 (major histocompatibility complex, class II, DR beta 1): Vogt-Koyanagi-Harada disease (ORPHA:3437, occasional)
- PTPN22 (protein tyrosine phosphatase non-receptor type 22): Vogt-Koyanagi-Harada disease (ORPHA:3437, occasional)

Phenotype: Dalen-Fuchs nodules
Nodules (yellow-white subretinal pigment epithelium lesions) that form between Bruch membrane and the retinal pigment epithelium.
Identifier: HP:6000710
Synonyms: Dalen Fuchs nodules
Parent terms: is a Yellow/white retinal lesion
